PRDM10 (PR/SET domain 10)
Homo sapiens, ChEA3 tissue library, all tissues

Content: genes co-expressed with the factor in samples of this tissue

Co-expressed genes (300):
TUBB8P7, NLRP4, NLRP11, NLRP9, KPNA7, ACCSL, TUBB7P, TUBB8, GDF9, ZAR1L, NLRP13, ACTL8, ZNF840P, C11orf40, DNMT1, TUBBP5, TRIM77, EBLN1, TUBB8P4, TUBB8B, GEMIN5, H1-8, MKRN6P, WEE2, BOD1,
PABPN1L, CFAP58, REC114, TUBB8P10, TPRXL, OOEP, TECTA, ZAR1, TUBB8P9, PROSER1, EZHIP, NLRP5, SAXO1, ZP4, BCL2L10, CCNB3, SUPT20HL2, RP1-253B10.1, HSF2BP, FIGLA, BTG4, FAM220A, PDE8B, SH2D4A, SOHLH2,
PADI6, TENT4A, ZP2, DPPA3, GTF2A1L, RP3-454G6.2, CH507-42P11.2, OOSP2, UNC13C, ADAD1, MICAL2, DLGAP5, ZNF155, NCAPD2P1, ZC2HC1B, TCL1A, HNRNPA1P8, SLC6A5, PCP4L1, EIF4E1B, OR8G5, H1-1, BMP15, CNBD1, ZNF215,
SPDYC, DMRTB1, ARB2BP, CCDC27, PAIP1, TGM7, GPR39, SOX30, SIN3A, DPPA5, RP11-723O4.6, RNF38, ZSWIM3, FAM228A, TLE6, OOSP1, KCNK9, ZP3, ABCC6P1, SLC38A8, PTTG1, IPO8, PDE6C, UBE2U, ARMC2,
DCDC2, AC226119.4, RP3-525L6.2, TRIM42, MTMR3, KDM1B, PCDH15, OTX2, ZP1, TUBB8P6, MSRA, IL1RAP, KHDC3L, GNAT2, C10orf120, ASS1P11, CDK7, GNA14, B3GNT2, BMP6, ASTL, TDRD1, FAM13A, RNF34, NAA11,
RBM46, AURKC, UHRF1, PATL2, PKD1L3, KCND2, DPPA3P2, NPM2, IQUB, USP2, IWS1, CUL5, DEPDC7, TUBB8P8, ALG1L15P, STAG3, ESRP1, UBE2Q2, YBX2, RP11-366M4.11, ESCO2, SPDL1, PARL, LIMA1, GABRR3,
KATNAL1, SSMEM1, RP11-654E17.2, NLRP2, RIIAD1, DCDC2C, PCNA, AURKA, POLR2M, TIAM1, ZIM2, PAXIP1, PHEX, H1-9P, HMGB4, ALMS1, WDFY3, CIMAP1D, OR7E101P, EIF4ENIF1, OR7E156P, RP11-632K20.6, SVOPL, AKAP1, TET3,
SKP2, RNF148, PLEK2, CLK3P2, HENMT1, RGS2, NOC3L, ZNF883, AQR, TXNDC2, SRRM5, MYO1H, FAM90A24, PNLDC1, CPAP, C20orf173, RP11-360D2.1, CDK2AP2P2, XXBAC-B562F10.11, CCDC54, RP11-798K23.3, SMKR1, CCDC6, CABS1, PPRC1,
RP11-1379J22.7, CFAP144P1, GARIN3, AC000095.12, PRM3, GARIN6, SPATA31F1, GTF2IP20, PTPN4, PRM1, ASB12, GTSF1L, SKOR1, TUBB8P11, RP11-104H15.12, TMEM252, SPATA31D1, DDX10, TEKT5, AC010091.1, CDC7, GIGYF2, FBXO30, SPANXN5, C20orf141,
MAP4K3, RP11-384K6.6, OR7E104P, CNOT11, KIF2B, NANOS1, TMEM31, RNF151, FAM187B, SPATA31F2P, RP11-404K5.2, FANCM, HOMER2P1, TMEM131L, TNP1, HYLS1, RNF111, PRSS37, OR2H1, LRR1, RPL17P19, CCDC77, ABCB4, CTB-134H23.2, DRICH1,
SPATA31C2, H1-7, RP11-526D8.7, CAPZA3, SOFU1, PIWIL3, GARIN5B, BPGM, CFAP96, NLRP8, RNF133, SPATA31A3, DOP1A, CHCT1, SPATA31C1, RP11-566K19.5, CEP152, HHLA2, JARID2, TBC1D28, SLC5A11, DUSP21, NSUN4, RP11-100G15.12, TTLL8,
TUBAL3, CCZ1, CBY2, UNKL, RP11-15B24.3, TSKS, TCF20, RP11-244K5.6, SPATA31A1, HLA-F, AC130709.1, GOLGA6B, SPMIP9, TMCO2, RP11-266L9.3, ZFPM2, SPATA31D5P, SLC6A10P, TRIM33, RP11-98J23.1, BUB1B, GOLGA6L22, PRNT, GOLGA6C, LRRC37A3
